# siglec8

Organism: Homo sapiens
Source: Harmonizome dataset GeneRIF Biological Term Annotations
Set type: biological term
Association: gene-biological term associations from literature-supported statements describing functions of genes
Measurement: association by literature curation

sialic acid binding Ig-like lectin 8. Sialic acid-binding immunoglobulin (Ig)-like lectins, or SIGLECs (e.g., CD33 (MIM 159590)), are a family of type 1 transmembrane proteins each having a unique expression pattern, mostly in hemopoietic cells. SIGLEC8 is a member of the CD33-like subgroup of SIGLECs, which are localized to 19q13.3-q13.4 and have 2 conserved cytoplasmic tyrosine-based motifs: an immunoreceptor tyrosine-based inhibitory motif, or ITIM (see MIM 604964), and a motif homologous to one identified in signaling lymphocyte activation molecule (SLAM; MIM 603492) that mediates an association with SLAM-associated protein (SAP; MIM 300490) (summarized by Foussias et al., 2000 [PubMed 11095983]).[supplied by OMIM, May 2010] (NCBI Entrez Gene Database, 27181)

Genes (4):
- MAPK3 (mitogen-activated protein kinase 3)
- SIGLEC8 (sialic acid binding Ig like lectin 8)
- IL5 (interleukin 5)
- FCER1A (Fc epsilon receptor Ia)
